# RS-100329

Organism: Homo sapiens
Source: DSigDB
Evidence: PubChem bioassay activity

Targets (2):
- CYP2C9 (cytochrome P450 family 2 subfamily C member 9): Potency 31.6228 uM
- CYP3A4 (cytochrome P450 family 3 subfamily A member 4): Potency 15.8489 uM
